Organism: Rattus norvegicus
Source: Gene Ontology annotations
Aspect: biological process
Evidence codes: IBA biological aspect of ancestor; IEA electronic annotation; ISO sequence orthology; ISS sequence or structural similarity

Genes annotated directly (3):
- Lep (leptin): involved in, ISS; IEA; ISO
- Klre1 (killer cell lectin like receptor E1): involved in, IEA
- Pik3r6 (phosphoinositide-3-kinase, regulatory subunit 6): involved in, IBA; IEA; ISO

Genes annotated directly: involved in, IBA (4):
Klrb1 Klrb1a Klrb1b Klrb1f

Further genes annotated to more specific terms (60):
- Crtam (cytotoxic and regulatory T cell molecule)
- Klri2 (killer cell lectin-like receptor family I member 2)
- Pik3c3 (phosphatidylinositol 3-kinase, catalytic subunit type 3)
- Lag3 (lymphocyte activating 3)
- Havcr2 (hepatitis A virus cellular receptor 2)
- Raet1ll1 (retinoic acid early transcript 1L like 1)
- Tap1 (transporter 1, ATP binding cassette subfamily B member)
- Raet1l (retinoic acid early transcript 1L)
- RT1-M3-1 (RT1 class Ib, locus M3, gene 1)
- Il12b (interleukin 12B)
- Inpp5d (inositol polyphosphate-5-phosphatase D)
- Cd160 (CD160 molecule)
- Klrd1 (killer cell lectin like receptor D1)
- Ceacam1 (CEA cell adhesion molecule 1)
- Ap1g1 (adaptor related protein complex 1 subunit gamma 1)
- Rasgrp1 (RAS guanyl releasing protein 1)
- Klrc1 (killer cell lectin like receptor C1)
- Vav1 (vav guanine nucleotide exchange factor 1)
- Nectin2 (nectin cell adhesion molecule 2)
- Slamf6 (SLAM family member 6)
- Il21 (interleukin 21)
- RT1-CE16 (RT1 class I, locus CE16)
- Grb2 (growth factor receptor bound protein 2)
- Il12a (interleukin 12A)
- Bid (BH3 interacting domain death agonist)
- Sh2d1b2 (SH2 domain containing 1B2)
- Klrk1 (killer cell lectin like receptor K1)
- Ncr3 (natural cytotoxicity triggering receptor 3)
- Tigit (T cell immunoreceptor with Ig and ITIM domains)
- Pvr (PVR cell adhesion molecule)
- Sh2d1a (SH2 domain containing 1A)
- Stat5a (signal transducer and activator of transcription 5A)
- Crk (CRK proto-oncogene, adaptor protein)
- Il18rap (interleukin 18 receptor accessory protein)
- RT1-A2 (RT1 class Ia, locus A2)
- Arrb2 (arrestin, beta 2)
- Gfer (growth factor, augmenter of liver regeneration)
- Klri1 (killer cell lectin-like receptor family I member 1)
- Tgfb1 (transforming growth factor, beta 1)
- Klrc2 (killer cell lectin like receptor C2)
- Gimap5 (GTPase, IMAP family member 5)
- RT1-CE5 (RT1 class I, locus CE5)
- Igf2 (insulin-like growth factor 2)
- Serpinb3a (serpin family B member 3A)
- Lamp1 (lysosome associated membrane protein 1)
- Lgals5 (galectin 5)
- Clec12b (C-type lectin domain family 12, member B)
- Stat5b (signal transducer and activator of transcription 5B)
- Raet1d (retinoic acid early transcript delta)
- LOC120098769 (retinoic acid early-inducible protein 1-gamma-like)
- Cadm1 (cell adhesion molecule 1)
- Serpinb9 (serpin family B member 9)
- Ly49s3 (Ly-49 stimulatory receptor 3)
- Mill1 (MHC I like leukocyte 1)
- RT1-A1 (RT1 class Ia, locus A1)
- Klrh1 (killer cell lectin-like receptor subfamily H, member 1)
- Tap2 (transporter 2, ATP binding cassette subfamily B member)
- Clec2d (C-type lectin domain family 2, member D)
- Cd226 (CD226 molecule)
- Nectin4 (nectin cell adhesion molecule 4)

GO term: regulation of natural killer cell mediated cytotoxicity
Any process that modulates the frequency, rate, or extent of natural killer cell mediated cytotoxicity.
Identifier: GO:0042269
Synonyms: regulation of natural killer cell mediated cell death; regulation of natural killer cell mediated cell killing; regulation of NK cell mediated cell death; regulation of NK cell mediated cell killing
Parent terms: is a regulation of leukocyte mediated cytotoxicity; is a regulation of natural killer cell mediated immunity
Regulates: regulates natural killer cell mediated cytotoxicity
Child terms with annotated genes: regulation of natural killer cell mediated cytotoxicity directed against tumor cell target (14); regulation of natural killer cell degranulation (6); negative regulation of natural killer cell mediated cytotoxicity (31); positive regulation of natural killer cell mediated cytotoxicity (39)
